# Colon_Grade07_74genes

Organism: Homo sapiens
Source: GeneSigDB
Tissue: Colon
Study organism: Human
Platform: Custom cDNA Array
Source paper: PMID 17210682, Table2c1

Table 2c. Expression ratio for genes with differential expression between lymph node–positive (UICC stage III) and lymph node–negative (UICC stage II) tumors

Genes (60):
- ADAR (adenosine deaminase RNA specific)
- AP2S1 (adaptor related protein complex 2 subunit sigma 1)
- ATP5MF (ATP synthase membrane subunit f)
- CCT7 (chaperonin containing TCP1 subunit 7)
- CDCA3 (cell division cycle associated 3)
- CLIC1 (CLIC family member 1)
- COLEC10 (collectin subfamily member 10)
- CXCL8 (C-X-C motif chemokine ligand 8)
- DYNLL1 (dynein light chain LC8-type 1)
- EIF2AK2 (eukaryotic translation initiation factor 2 alpha kinase 2)
- ELOB (elongin B)
- FTCD (formimidoyltransferase cyclodeaminase)
- GABBR1 (gamma-aminobutyric acid type B receptor subunit 1)
- GSTM1 (glutathione S-transferase mu 1)
- H2AZ1 (H2A.Z variant histone 1)
- ICAM1 (intercellular adhesion molecule 1)
- KHSRP (KH-type splicing regulatory protein)
- KRT85 (keratin 85)
- LRRC41 (leucine rich repeat containing 41)
- MAP3K8 (mitogen-activated protein kinase kinase kinase 8)
- MARS1 (methionyl-tRNA synthetase 1)
- MC4R (melanocortin 4 receptor)
- MRPL37 (mitochondrial ribosomal protein L37)
- NEB (nebulin)
- NFE2L2 (NFE2 like bZIP transcription factor 2)
- NIFK (nucleolar protein interacting with the FHA domain of MKI67)
- NOMO1 (NODAL modulator 1)
- NRBP1 (nuclear receptor binding protein 1)
- OAZ1 (ornithine decarboxylase antizyme 1)
- OLA1 (Obg like ATPase 1)
- PDCD11 (programmed cell death 11)
- PDCD5 (programmed cell death 5)
- PMF1 (polyamine modulated factor 1)
- POLR2I (RNA polymerase II subunit I)
- PPIB (peptidylprolyl isomerase B)
- PPM1G (protein phosphatase, Mg2+/Mn2+ dependent 1G)
- PPP2R1A (protein phosphatase 2 scaffold subunit Aalpha)
- PRDX2 (peroxiredoxin 2)
- PRMT1 (protein arginine methyltransferase 1)
- PSMA6 (proteasome 20S subunit alpha 6)
- PSMB4 (proteasome 20S subunit beta 4)
- PSMC4 (proteasome 26S subunit, ATPase 4)
- PSMD14 (proteasome 26S subunit, non-ATPase 14)
- PSMD8 (proteasome 26S subunit, non-ATPase 8)
- PSME1 (proteasome activator subunit 1)
- PSME2 (proteasome activator subunit 2)
- RFWD3 (ring finger and WD repeat domain 3)
- SLC36A1 (solute carrier family 36 member 1)
- SLIRP (SRA stem-loop interacting RNA binding protein)
- SNRPD2 (small nuclear ribonucleoprotein D2 polypeptide)
- SSBP1 (single stranded DNA binding protein 1)
- STAP2 (signal transducing adaptor family member 2)
- TCF3 (transcription factor 3)
- TFG (trafficking from ER to golgi regulator)
- TLE1 (TLE family member 1, transcriptional corepressor)
- TPM3 (tropomyosin 3)
- UQCRC1 (ubiquinol-cytochrome c reductase core protein 1)
- USP9X (ubiquitin specific peptidase 9 X-linked)
- YWHAG (tyrosine 3-monooxygenase/tryptophan 5-monooxygenase activation protein gamma)
- ZNF37A (zinc finger protein 37A)
